# tongue squamous cell carcinoma

Organism: Saccharomyces cerevisiae S288C
Source: Alliance of Genome Resources disease annotations
Evidence codes: IEA electronic annotation

A head and neck squamous cell carcinoma that is located in the tongue.

Associated genes (3):
- AAH1 (adenine deaminase): marker via orthology, IEA based on ADA (Hsa)
- MPH1 (3'-5' DNA helicase): marker via orthology, IEA based on FANCM (Hsa)
- MUP1 (Mup1p): marker via orthology, IEA based on SLC7A5 (Hsa); IEA based on SLC7A11 (Hsa)

Identifier: DOID:0050865
Synonyms: SCCT
Parent terms: is a head and neck squamous cell carcinoma; is a tongue cancer
